Organism: Homo sapiens
Source: Gene Ontology annotations
Aspect: biological process
Evidence codes: IEA electronic annotation; ISS sequence or structural similarity

Genes annotated directly (1):
- NFIB (nuclear factor I B): involved in, ISS; IEA

GO term: type II pneumocyte differentiation
The process in which a relatively unspecialized cell acquires specialized features of a type II pneumocyte. A type II pneumocyte is a surfactant secreting cell that contains abundant cytoplasm containing numerous lipid-rich multilamellar bodies.
Identifier: GO:0060510
Synonyms: great alveolar cell differentiation
Parent terms: is a columnar/cuboidal epithelial cell differentiation; is a lung epithelial cell differentiation
